Selaginella moellendorffii: curated Gene Ontology annotations
Source: UniProt-GOA
Evidence codes: IDA direct assay; ISS sequence or structural similarity

copalyl diphosphate synthase activity (molecular function, GO:0050559)
- MDS (Bifunctional diterpene synthase, chloroplastic): enables, IDA PMID:22027823

glucosylglycerate hydrolase activity (molecular function, GO:0102547)
- MGH (Mannosylglycerate hydrolase MGH1): enables, IDA PMID:23179444
- SELMODRAFT_447962 (Mannosylglycerate hydrolase MGH2): enables, ISS

hydro-lyase activity (molecular function, GO:0016836)
- CYP74M1 (Divinyl ether synthase CYP74M1): enables, IDA PMID:26776054
- CYP74M3 (Divinyl ether synthase CYP74M3): enables, IDA PMID:26776054

mannosylglycerate hydrolase activity (molecular function, GO:0102546)
- MGH: enables, IDA PMID:23179444
- SELMODRAFT_447962: enables, ISS

mannosylglycerate synthase activity (molecular function, GO:0102921)
- MGS (Mannosylglycerate synthase): enables, IDA PMID:23179444

5alpha,9alpha,10beta-labda-8(20),13-dien-15-yl diphosphate biosynthetic process (biological process, GO:1901949)
- MDS: involved in, IDA PMID:22027823

5alpha,9alpha,10beta-labda-8(20),13-dien-15-yl diphosphate catabolic process (biological process, GO:1901948)
- MDS: involved in, IDA PMID:22027823

mannosylglycerate biosynthetic process (biological process, GO:0051479)
- MGS: involved in, IDA PMID:23179444

mannosylglycerate metabolic process (biological process, GO:0051478)
- MGH: involved in, IDA PMID:23179444

miltiradiene biosynthetic process (biological process, GO:1901946)
- MDS: involved in, IDA PMID:22027823

oxylipin biosynthetic process (biological process, GO:0031408)
- CYP74M1: involved in, IDA PMID:26776054
- CYP74M3: involved in, IDA PMID:26776054
